GO term: camera-type eye development
Species: Macaca mulatta
Database: Gene Ontology annotations
Description: The process whose specific outcome is the progression of the camera-type eye over time, from its formation to the mature structure. The camera-type eye is an organ of sight that receives light through an aperture and focuses it through a lens, projecting it on a photoreceptor field.
Identifier: GO:0043010
Parent terms: is a eye development
Child terms with annotated genes: extraocular skeletal muscle development (1); lens development in camera-type eye (34); trabecular meshwork development (2); embryonic camera-type eye development (13); camera-type eye morphogenesis (49); retina development in camera-type eye (60); eyelid development in camera-type eye (5); cornea development in camera-type eye (6); hyaloid vascular plexus regression (5)
Aspect: biological process
Evidence codes: IBA biological aspect of ancestor; IEA electronic annotation

Genes annotated directly (2):
- CEP290 (centrosomal protein 290): involved in, IBA
- NEUROD4 (neuronal differentiation 4): involved in, IBA

Genes annotated directly: involved in, IEA (12):
CACNA1C, CHD7, CRYBA4, EFEMP1, FBN1, FBN2, HES5, PAX6, PITX2, PRSS56, RAB3GAP1, STRA6

Further genes annotated to more specific terms (107):
- CRB1 (crumbs cell polarity complex component 1)
- TMOD1 (tropomodulin 1)
- ARL6 (ARF like GTPase 6)
- CRYGS (crystallin gamma S)
- ACTL6A (actin like 6A)
- ATOH7 (atonal bHLH transcription factor 7)
- CRYBA1 (crystallin beta A1)
- KRT12 (keratin 12)
- CRYBB1 (crystallin beta B1)
- CALB1 (calbindin 1)
- PROM1 (prominin 1)
- LRP5 (LDL receptor related protein 5)
- KDM2B (lysine demethylase 2B)
- ATP8A2 (ATPase phospholipid transporting 8A2)
- NF2 (NF2, moesin-ezrin-radixin like (MERLIN) tumor suppressor)
- CRYAA (crystallin alpha A)
- DLL1 (delta like canonical Notch ligand 1)
- C11H12orf57 (chromosome 11 C12orf57 homolog)
- SMARCD3 (SWI/SNF related, matrix associated, actin dependent regulator of chromatin, subfamily d, member 3)
- RDH13 (retinol dehydrogenase 13)
- PDE6B (phosphodiesterase 6B)
- FZD5 (frizzled class receptor 5)
- CLDN3 (claudin 3)
- OPN5 (opsin 5)
- HDAC1 (histone deacetylase 1)
- SOX11 (SRY-box transcription factor 11)
- RBP4 (retinol binding protein 4)
- SAMD7 (sterile alpha motif domain containing 7)
- LHX1 (LIM homeobox 1)
- ZNF513 (zinc finger protein 513)
- HIPK2 (homeodomain interacting protein kinase 2)
- CRYGN (crystallin gamma N)
- CRYBB3 (crystallin beta B3)
- ZHX2 (zinc fingers and homeoboxes 2)
- ALDH1A3 (aldehyde dehydrogenase 1 family member A3)
- CYP1B1 (cytochrome P450 family 1 subfamily B member 1)
- NHS (NHS actin remodeling regulator)
- TBX2 (T-box transcription factor 2)
- SIX3 (SIX homeobox 3)
- EPHA2 (EPH receptor A2)
- CRYGA (crystallin gamma A)
- PROX1 (prospero homeobox 1)
- RORB (RAR related orphan receptor B)
- TFAP2B (transcription factor AP-2 beta)
- CRB2 (crumbs cell polarity complex component 2)
- ANGPTL7 (angiopoietin like 7)
- RD3 (RD3 regulator of GUCY2D)
- TENM3 (teneurin transmembrane protein 3)
- FOXL2 (forkhead box L2)
- INHBA (inhibin subunit beta A)
- PDE6A (phosphodiesterase 6A)
- DCX (doublecortin)
- DCLK1 (doublecortin like kinase 1)
- ACVRL1 (activin A receptor like type 1)
- CLDN19 (claudin 19)
- FZD4 (frizzled class receptor 4)
- THY1 (Thy-1 cell surface antigen)
- SMARCA4 (SWI/SNF related, matrix associated, actin dependent regulator of chromatin, subfamily a, member 4)
- SAXO6 (stabilizer of axonemal microtubules 6)
- HIPK1 (homeodomain interacting protein kinase 1)
- SLC6A3 (solute carrier family 6 member 3)
- A0A1D5QA68
- NEUROD1 (neuronal differentiation 1)
- CRYGB (crystallin gamma B)
- SOX9 (SRY-box transcription factor 9)
- TBC1D32 (TBC1 domain family member 32)
- TSPAN12 (tetraspanin 12)
- FOXF2 (forkhead box F2)
- GPM6A (glycoprotein M6A)
- PDGFRB (platelet derived growth factor receptor beta)
- COL4A1 (collagen type IV alpha 1 chain)
- SDK2 (sidekick cell adhesion molecule 2)
- PHACTR4 (phosphatase and actin regulator 4)
- TGFB2 (transforming growth factor beta 2)
- ATF4 (activating transcription factor 4)
- FOXN4 (forkhead box N4)
- PTPRM (protein tyrosine phosphatase receptor type M)
- RS1 (retinoschisin 1)
- OPN4 (opsin 4)
- LCTL (lactase like)
- CRYGD (crystallin, gamma D)
- PRICKLE1 (prickle planar cell polarity protein 1)
- PROX2 (prospero homeobox 2)
- NRL (neural retina leucine zipper)
- MEGF11 (multiple EGF like domains 11)
- TDRD7 (tudor domain containing 7)
- IFT122 (intraflagellar transport 122)
- DRD2 (dopamine receptor D2)
- LIM2 (lens intrinsic membrane protein 2)
- PTF1A (pancreas associated transcription factor 1a)
- TH (tyrosine hydroxylase)
- BFSP1 (beaded filament structural protein 1)
- CNGA3 (cyclic nucleotide gated channel subunit alpha 3)
- LOC711450 (gamma-crystallin D-like)
- BMPR2 (bone morphogenetic protein receptor type 2)
- CRYGC (crystallin, gamma C)
- CRYBA2 (crystallin beta A2)
- PDGFRA (platelet derived growth factor receptor alpha)
- FOXE3 (forkhead box E3)
- MED1 (mediator complex subunit 1)
- PAX4 (paired box 4)
- LOC696443
- MAF (MAF bZIP transcription factor)
- SOX4 (SRY-box transcription factor 4)
- SLC1A1 (solute carrier family 1 member 1)
- PLAAT3 (phospholipase A and acyltransferase 3)
- CRYBB2 (crystallin beta B2)
